Set: PMC2720726__F1
Species: Homo sapiens
Database: Harmonizome dataset PFOCR Pathway Figure Associations 2023
Description: IFNB activated pathway (Pathway Figure Optical Character Recognition, )
Study: PMC2720726
Link: https://pfocr.wikipathways.org/figures/PMC2720726__F1.html
Set type: pathway

Genes (7):
- STAT1 (signal transducer and activator of transcription 1)
- STAT2 (signal transducer and activator of transcription 2)
- IFNAR1 (interferon alpha and beta receptor subunit 1)
- IRF9 (interferon regulatory factor 9)
- TAP1 (transporter 1, ATP binding cassette subfamily B member)
- IRF1 (interferon regulatory factor 1)
- IFNAR2 (interferon alpha and beta receptor subunit 2)
